biliverdin reductase [NAD(P)H] activity
Mus musculus, Gene Ontology annotations

Catalysis of the reaction: bilirubin IXalpha + NAD(P)+ = biliverdin IXalpha + NAD(P)H + H+.

Identifier: GO:0004074
Synonyms: biliverdin reductase [NAD(P)+] activity
Parent terms: is a oxidoreductase activity, acting on the CH-CH group of donors, NAD or NADP as acceptor
Child terms with annotated genes: biliberdin reductase (NADH) activity (1); biliverdin reductase (NADPH) activity (1)
Aspect: molecular function
Evidence codes: IBA biological aspect of ancestor; IDA direct assay; IEA electronic annotation; IMP mutant phenotype; ISO sequence orthology; ISS sequence or structural similarity

Genes annotated directly (2):
- Blvra (biliverdin reductase A): enables, IDA (occurs in extraembryonic component) PMID:15081633; IDA (occurs in spleen) PMID:15081633; IDA (occurs in uterus) PMID:15081633; IDA (occurs in placenta) PMID:15081633; 7 more
- Blvrb (biliverdin reductase B): enables, ISS; IBA; IEA; ISO
